# negative regulation of NK T cell proliferation

Organism: Rattus norvegicus
Source: Gene Ontology annotations
Aspect: biological process
Evidence codes: IEA electronic annotation; ISO sequence orthology

Any process that stops, prevents, or reduces the frequency, rate or extent of natural killer T cell proliferation.

Genes annotated directly (1):
- Zbtb7b (zinc finger and BTB domain containing 7B): involved in, IEA; ISO

Identifier: GO:0051141
Synonyms: down regulation of NK T cell proliferation; down-regulation of NK T cell proliferation; downregulation of NK T cell proliferation; negative regulation of natural killer T cell proliferation; negative regulation of natural T cell proliferation; negative regulation of NK T lymphocyte proliferation
Parent terms: is a negative regulation of alpha-beta T cell proliferation; is a negative regulation of NK T cell activation; is a regulation of NK T cell proliferation
Regulates: negatively regulates NK T cell proliferation
